Factor: Q8TA44
Species: Drosophila melanogaster
Database: GTRD 18.06
Method: at least one ChIP-seq meta-cluster of the factor in the promoter, -1000 to +100 bp from the transcription start site

Bound genes (554):
tRNA:His-GTG-1-3, lin, mud, CG10947, beat-IIIa, Tlk, CG8249, msi, CG9030, Axn, Alg3, PheRS-m, fiz, CG5886, CG31008, lncRNA:CR45359, GXIVsPLA2, CG9344, Bruce, sr, Panx, Xrp1, Tim17b1, sgll, CG4949,
chif, dco, CG17167, Sbds, tRNA:Val-CAC-1-1, lncRNA:CR42657, Men-b, Npc2b, waw, CG45086, FBgn0030170, Lnk, Atox1, CG17575, Spt-I, CG34244, dnt, Eglp1, Tpst, Ipk2, CG34274, lncRNA:CR44762, lncRNA:CR43857, Clp, CG14837,
pdgy, mdy, Tgt, DIP-iota, velo, Nin, snRNA:U6:96Ac, Dlic, CG7785, CG11131, Oatp30B, His2Av, PDZ-GEF, Zip42C.1, CG13192, mthl14, alpha-Man-IIb, dlt, rtv, Pms2, CG6329, CG1354, CG13896, Diap1, IFT52,
Fancm, CG11334, CG5790, mir-iab-8, CG14321, FBgn0259700, PRAS40, uzip, ovo, Fam92, CheA56a, dock, Glyp, CG6878, CG30122, Sar1, eIF2beta, Dup99B, nrv2, CG31279, Spn77Bb, stl, LanB2, CG13086, CG4360,
Poc1, Anp, lncRNA:CR44986, CG18418, tRNA:Thr-AGT-1-4, CG3556, CG12355, Cyp6a22, Mfe2, CG32107, SLO2, bcd, Dpit47, Serinc, CG6195, galectin, CG13949, Agps, CheB93b, CG12985, bbx, CG1632, Pcf11, Lasp, HisRS,
CycB, solo, tRNA:Trp-CCA-2-2, Spn28Db, goe, l(2)34Fd, skd, dpr6, tRNA:Ala-CGC-1-3, Karybeta3, Svil, CG42268, Vm32E, snoRNA:Me28S-G3253, CG10600, CG13288, Cyp6a18, CG15025, Nelf-A, lace, vas, asRNA:CR46005, Polr1B, GCS2alpha, Mtpalpha,
nej, CG7509, Drp1, shep, nrv3, chn, l(2)efl, Mp, CG42353, nxf4, lncRNA:CR43607, Gug, fz4, Nup205, CG13692, nemy, Nha2, CG9399, TotM, CG3337, Cluap1, Csp, CG8490, Ugt36A1, CG31076,
lbm, dmrt93B, CG6928, Atpalpha, Pino, Rsbp15, HP5, UQCR-Q, Septin1, salr, prd, Rala, NLaz, COX6AL2, Atg8a, Osi8, CG3698, Vav, lncRNA:CR44831, Abd-B, Bx, CG4991, Bub1, asRNA:CR45468, BTBD9,
CG4041, Hers, RpL37-1, fz3, Sur-8, c11.1, OXA1L, lncRNA:CR45937, CG14406, CG11885, lncRNA:CR43358, Adar, ACXD, CG12158, BuGZ, tRNA:Ala-CGC-1-2, lncRNA:CR43130, lncRNA:CR45939, Dif, unc-5, Acsx1R, CG13339, wgn, Cpr, Pgant4,
kug, Obp99b, Sumo, Act42A, mtSSB, Reg-2, lncRNA:CR43718, dpr20, CG9044, modSP, Rok, CG33465, CG14762, lncRNA:CR45006, CG1648, Sirt2, tzn, cindr, lncRNA:CR45465, SNF4Agamma, CG43954, tRNA:Thr-AGT-2-1, Lamtor2, eIF3d1, mTor,
nan, Ugt303B2, pan, ASPP, Pax, CG14903, Diedel3, lncRNA:CR44782, CG16700, lncRNA:CR43604, lncRNA:CR44279, Cpr31A, Syn2, FBgn0037636, smg, Sqor, ND-75, Adf1, Raf, CG12520, Tpl94D, N, CG17855, aralar1, for,
PhKgamma, mir-34, RpS11, lncRNA:CR45277, CG12974, CG8617, t-Grip91, CG14852, Paip2, eag, ush, pkaap, NijB, frj, NaPi-III, Hgsnat, CG12159, CG33177, CG11333, scramb1, AP-2alpha, Lap1, JMJD5, Evi5, CG5126,
Cdk2, CG6839, CG14022, caps, CG5151, snoRNA:Psi28S-3342, Tak1, CG7906, cib, CG42495, Rab14, png, Tpi, lncRNA:CR43655, CG30380, cold, CG1943, CG34033, Ptpmeg2, Lk6, pico, asRNA:ASTR, CG11523, mIF2, CG9018,
CG4822, CG6983, CG10211, CG12818, lncRNA:CR44503, CG12986, CG10232, mir-4981, lncRNA:CR44458, InR, CG13085, CG6345, asRNA:CR46082, Cul1, asRNA:CR44375, CG10332, CG46311, Idh3a, TfIIS, Mgat2, rictor, Snp, CG17746, Pez, Dll,
CG6184, CG33632, Ufl1, CG15517, Hml, Argk2, CG11456, CG31928, Pgi, E(Pc), Nhe3, lncRNA:CR44833, CG2993, Golgin245, CG43107, fl(2)d, beat-IIIc, CG5087, Alp12, Mpcp2, CG7987, COX5B, CG11444, lncRNA:Hsromega, CR33318,
CG13893, crp, RpS9, snoRNA:185, lectin-28C, Toll-7, CG3104, Cdc37, upd2, RpL18A, asRNA:CR45520, tRNA:His-GTG-1-2, LSm7, MESR4, Asator, mir-995, RpS7, Aps, Bicra, CG6040, exu, CG43066, RhoGAP100F, lncRNA:CR45005, lncRNA:CR44361,
Eh, pk, CG13501, FBgn0265434, retm, galla-1, CG14545, cpo, fax, CR33255, stumps, CG12991, CG6465, CG9380, Eglp4, Ufd1, CG12531, lncRNA:TS1, CG34106, HmgD, CG13689, CG1090, lncRNA:CR46258, Dlg5, CG6470,
lncRNA:CR44366, asRNA:CR44969, Trx2, Rubicon, nuf, SecCl, Mtp, stj, RpS21, lncRNA:CR44763, RpS28a, CoRest, Acsx2, RabGGTa, tRNA:Thr-AGT-1-2, Gycbeta100B, CG10177, CG3638, eIF4G2, CG11356, Galphaq, CG33111, lncRNA:CR44945, asRNA:CR45891, CG44094,
stc, CG6051, CG5214, Edg84A, prage, jp, VhaAC39-2, CG17734, mtd, CG3748, Wdr62, lncRNA:CR44539, NaCP60E, Pop2, Nepl16, CG32700, CG6106, CG15536, Mbs, Prx2, RpL41, CG2121, GLaz, sp3, lncRNA:CR44593,
Ppa, CG34345, CG10038, Not10, CG30076, CG4259, ebi, CG4293, CG3862, THADA, lncRNA:CR44715, CAHbeta, CG9988, CG4970, Gip, RpS19a, CG12617, ftz-f1, asRNA:CR46262, CSN3, tow, Eaf6, CG10486, pzg, tun,
Pka-C3, asl, Fkbp59, PGRP-LA, asRNA:CR43480, CG8306, CG5043, Eo, FBgn0014002, htk, CG31517, lncRNA:CR44662, wcy, obst-A, Myd88, Ogdh, Rca1, CG10011, r-l, lncRNA:CR44583, CG30120, alpha-Spec, lncRNA:CR44506, Actn3, GstE3,
FBgn0259234, Dab, CG13293, shot, Appl, nolo, IM18, DCX-EMAP, CG34054, Rlip, FeCH, CG4860, bark, Gp150, CG42813, CG11601, Irk1, smash, E(bx), CG6966, CG8087, TfIIA-S, CG12236, fal, CG9920,
p23, ball, CG3358, CG9485
